# respiratory failure

Organism: Homo sapiens
Source: Harmonizome dataset DISEASES Text-mining Gene-Disease Association Evidence Scores
Set type: disease
Association: gene-disease associations from automated text-mining of biomedical literature
Measurement: association by text-mining

A lung disease characterized by inadequate gas exchange by the respiratory system. (Human Disease Ontology, DOID_11162)

Genes (718):
SFTPB, ALB, SFTPC, ABCA3, ELANE, TNF, MPO, CXCL8, IL1B, C5AR1, IL6, TTN, F3, SOD2, PROS2P, SFTPD, ACE, SERPINC1, CRP, AQP5, IGHMBP2, GAA, PLA2G1B, ICAM1, SERPINH1,
SFTPA1, NPPA, F2, FGF7, TF, ITGAM, CAT, CSAD, THBD, PIK3C2A, AQP1, BCHE, RDH11, SERPINE1, PLG, DNAH8, SCGB1A1, A1BG, PLAT, FN1, CD4, INS, IL10, SCNN1A, PPCS,
AGER, NKX2-1, SELL, KNG1, PLA2G2A, PLA2G10, AVP, IL2, HMOX1, MMP9, ACE2, GOT2, TLR4, MUC1, GOT1, LRSAM1, IL1A, CDH5, EDN1, NOS3, ACHE, CSF2, MED27, ANGPT2, MLX,
HMGB1, PCLAF, SERPINA1, TRH, AKR7A3, KLK15, NR3C1, CDKN2A, MYLK, SLC6A11, CFTR, REN, VWF, DECR1, TAC1, CCL3, PCYT1B, LBR, CCL2, HBA2, TGFB1, MYLK3, GPX5, MIF, GPX4,
GPX1, CHPT1, F7, VEGFA, AOPEP, SELE, SMOX, MB, TEF, NOS2, PHF14, ANGPT1, MMP12, POMC, RAB3C, TFPI, CXCL1, ANK1, XKR3, ACO2, MMP2, MYRF, GPR162, SFTPA2, CASP3,
CLDN18, NFKBIA, COX5A, TNFRSF1A, ALPL, AMY2A, SELP, NPR1, GUCY2C, SELENON, KLKB1, TIMP1, ALPG, ALPP, PAOX, CTSG, CLDN5, CXCL10, ARHGAP35, FTL, GSN, FTH1, SERPINF2, FTSJ1, MGME1,
ARMCX5, TNNT2, KCNK2, PPP6R2, HLA-C, MAPK14, CD79A, HSPA4, TNNI3, HABP2, MMP8, FGF10, LPCAT1, STK40, MTM1, PRTN3, DNM1, VCAM1, GLS2, F8, IL1RN, ACTA1, EDNRA, CXCR2, GUSB,
CP, TTR, CSF3, DMD, IL2RA, OR1A1, GPRASP3, FMO5, MYOT, OR4F29, SCNN1B, IL36B, PPP6R3, OR7E87P, POLB, FLNC, OCLN, MGAM, PPBP, SLC5A3, ARHGAP24, CD59, CXCL2, F5, CD68,
LSR, CALCA, FASLG, POPDC3, PRRC2A, AZU1, HSPA1A, SOX18, LTF, GRP, KRT75, C4A, TSPO, RAB9A, LDHC, FLT1, TAF1, PGF, BPI, FMO1, F12, ESAM, LYZ, TARDBP, TJP1,
PPL, MBTPS1, SMN2, RSPO2, ADRB2, CXCL5, FGFRL1, MED26, NABP2, MAN2A2, TBXAS1, SERPING1, SFTA3, GPRASP2, TAF8, FMO4, RNF128, CTSC, IGF1, G6PD, REXO2, FMO2, SMN1, CLDN4, OR10K2,
SLC34A2, NEDD4L, SLC25A16, CXCR1, PER1, KIN, DNASE1, PTGS2, IFT81, SURF1, THEM4, GSR, MTOR, TSC2, NAMPT, FOXA2, RAC3, LPCAT3, CORO1A, LTA, ERAS, KLHL17, DSP, RAC1, MME,
S100A12, TRPV4, JUN, STAT1, HAT1, PKDCC, DNAJC1, UBQLN3, CBX1, MPIG6B, FXYD1, SOD3, SCNN1G, PPAN, HADHA, PI3, CR1, PTGIR, EGFR, ATP2A1, NXF3, PLAU, RERE, GCLC, ADM,
HRH2, SP3, ECEL1, TLX3, CHKA, PHF5A, ARSD, PLA2G4D, DLL1, PFDN4, MUSK, OR13H1, ITGAL, GPRASP1, RAB3D, SLC12A1, CLEC7A, TMEM38A, SRC, SERPINA7, TREM1, LIG3, HBA1, CARD17P, LARS1,
CTNND1, PBX3, AKT1, CD34, NDST1, HP, ADI1, B2M, CYP1A1, HSP90AA1, DNTT, PLA2G7, HPR, TNFRSF1B, SLC9A2, VTA1, SNX5, PIH2, FCGR2A, WBP2, TFCP2, PRPSAP1, CALM3, CALM2, NOX1,
USP33, GC, NETO2, KDR, OR10T2, CALM1, TACR1, TJP2, OSCAR, PDE5A, CASR, NEUROD1, FBXL20, HAND2, PROCR, COPA, F9, OXTR, MMADHC, ATP11A, PLA2G4A, ATP4A, ATP12A, ACVR2B, PDGFB,
GSX2, NFYC, NFKBIB, DHRS2, APEX2, MOB3B, KLHL20, SLC9A5, C1S, ABO, CLEC4M, WAPL, STK10, AP2M1, RAB3B, STAT3, ADA, CDCA3, TARM1, PPP1R12A, PDZK1IP1, PTH, TOB1, LPGAT1, ASIC2,
SLC4A1, ADORA2B, NCAM2, APEH, FOXM1, TPM3, PF4, C5, PSMD2, AREG, MTMR14, CAV1, SLC5A4, SLC9A9, CCL4, NOTCH1, SMAD2, BIN2, RNF34, FGFR4, CSF2RA, SAP18, CYGB, HADHB, CCDC40,
IL4, MRPL49, CD19, EPHX2, SERPINB1, SLPI, ECI1, PPARG, PTP4A1, CCN2, NOX4, KLHL27, C3, ENO2, IGLV5-48, WNT7B, NEB, SGK1, SCARB2, KLHL2, RNASE3, C9orf72, LDHD, LBP, DUOX2,
VIP, GYPA, CCL4L2, KRT84, PER2, B3GNT3, CEPT1, EBF1, HIF1A, AHR, CCL4L1, ENTPD1, DCTN1, CD7, ADORA2A, CDH12, DSPP, CDAN1, PARP1, SAMD4B, SST, AQP4, VCL, SERPINB2, RRBP1,
GGT1, UBE2D3, FOXP3, IL18, CPVL, RGS8, OR10R2, TG, SLC25A18, NPS, TIMP2, IFNA1, GPANK1, NPPB, GATA6, MAPK6, WRAP73, SLBP, ITGA2B, MYOD1, MYD88, HMGCR, SH3BP5, LAMA2, LCN2,
PRF1, SERPINA4, RPH3A, ITGB6, NCAM1, ESM1, PLBD2, DSG3, LY96, TIAM1, NAAA, FOXF1, ALK, COL25A1, GZMA, POMP, F2RL1, TMEM53, TRIM37, VCAN, HES5, ACAN, ZC3H12D, PDE4A, UST,
CFB, PRL, PROS1, OIT3, BCL3, APOH, PNMA1, MBOAT2, ARHGAP21, AMPH, DCT, COL1A2, ABR, SLC9A6, TRPS1, SLC9A3, SMAD5, ABCA7, SLC9A1, MED19, SBDS, WIF1, ABCA4, IPO13, ISX,
INPP5J, CDH8, CHRFAM7A, NPSR1, UAP1, BMP4, TADA3, EMX1, NEDD8, GCSH, SLC38A4, RPS6KA2, TPM1, CLDN3, LDHAL6B, LIMA1, HSD11B1, INSM1, PRAMEF6, S1PR1, ITM2B, MLN, ZSCAN1, H1-10, HOXB8,
SLC6A15, DLX1, GPX2, ABCA1, FMO3, CNMD, NOVA1, FAT2, CCDC34, CSH1, LDHAL6A, TPX2, NEDD4, CDKN1C, MAP2K7, ANGPT4, EPGN, NPY, BAG2, CYB5A, CSH2, S1PR3, RAB10, UBN1, PLA2G4C,
NFKB1, RAPGEF1, SULT4A1, FDPS, LRRC38, HOXA4, FBXO8, ARF5, WTIP, MZF1, PLEKHG5, TERT, NFIL3, KCNRG, PARP9, RBM8A, LCMT2, IL22RA2, TPRG1L, EMILIN1, NOP2, PRAMEF12, NFATC3, ATP7B, CAPN5,
TGFBR1, GJA1, INSIG1, KAT5, SSH1, MYL12B, GABRB1, RICTOR, GCNT4, SNRPD2, ARSI, OLIG1, FPR2, PHF12, ARR3, NPAT, HRH1, ADCY9, IL18RAP, INSIG2, LVRN, ZFP36, PEX10, RALB, CD226,
ITPR2, CSHL1, MTO1, TLR5, TIPARP, SEMA7A, LPCAT2, LDHA, CHAD, GCNT1, EGLN1, LPIN2, RIPK3, AQP2, CD209, LDHB, MTCH2, TRAPPC9, IL18R1, BBS2, PKN1, NTS, TRPV6, MIR146A, ROBO4,
CENPS, IGLV5-52, TRPC7, CKLF, TNFAIP6, PLCH2, SCO2, MAP2K2, MRPL58, CKAP2, CD47, DYNC1I2, CTTN, MFRP, CUTA, NDUFS4, PRSS1, WRNIP1, CLDN6, SERPINB6, SSB, KLRG1, GRIN2D, CYBRD1, CPB1,
HSPBP1, LNPEP, ATP5PF, MMP1, SLC43A2, CCL22, CCDC27, CYP11B2, POLL, MSMB, HSD17B2, EGLN2, ARHGEF7, PXN, HOXA5, KERA, PTGER4, CRH
